microRNA set: GO0006975 dna damage induced protein phosphorylation
Species: Mus musculus
Database: miEAA, miRWalk GO mature

microRNAs (4):
mmu-miR-124-3p mmu-miR-195a-5p mmu-miR-24-3p mmu-miR-324-3p
